Organism: Homo sapiens
Source: ChEA3 tissue library, osteoblast
Content: genes co-expressed with the factor in samples of this tissue

Co-expressed genes (300):
GM2A, CTSK, HEXB, MCOLN1, DPP4, GBA1, TIMM8AP1, PLEKHM1, GRN, DPP7, DNASE2, FTH1P10, HPS1, FLVCR2, CLCN7, RENBP, SCPEP1, SPNS1, ASAH1, VAC14, GNPTG, CTNS, GPNMB, PNPLA3, PSEN2,
EEIG1, NAGPA, ARMC9, GRINA, MMP15, MROH1, VDR, ABCC3, SVIL, TMEM150A, HLX, GLB1, APOL1, AP5Z1, STEAP1, AMDHD2, CTSA, SLC67A1, DRAM1, TMEM140, HAGHL, UAP1L1, HRK, GAS6, TPP1,
FTH1P3, CD63, EDEM2, CYB5R1, ARHGAP27, AFF1, NAGLU, USF2, TMEM63B, MRGPRE, MAX, ATP6V1B2, NABP1, FTH1P21, DUSP3, SMYD3, RAB29, NEU1, RAB43, CD36, SIL1, TANGO2, BHMT2, LIMK1, HHAT,
CPED1, FLCN, SLC38A7, TTC8, WASH2P, PGAP6, TBC1D2, RFNG, PFKM, AMZ1, GSAP, FRMD5, BRI3, SLC17A5, CTTN, ANKRD30BP1, DPYS, TNFRSF14, PPP1R37, RP11-288H12.3, PAQR7, CCDC9B, PLEKHM2, TAOK3, SQSTM1,
SRPX, CPNE7, KAAG1, TGFBR2, SLC43A2, APBB1IP, NUCB1, PLEKHO2, SOD1P3, HERC2P3, MAN2B2, WDR81, CIMAP3, FTH1P11, DNASE1, SLC66A1LP, HLA-E, CH507-42P11.8, GSTK1, SLC11A2, LYNX1, RPEP6, SHROOM1, HS1BP3, RP11-371A22.1,
WASHC2A, SPRN, SGK1, PAG1, MANBA, SERPINE2, MGAT4B, TOLLIP, TPCN1, PRNP, LACTB, AC024937.4, CTD-2021A8.2, LTBR, ABHD14B, TOM1, SLC31A2, CNIH3, CSF1, PTPRN2, GAK, FAM117A, RPL17P12, CALCOCO1, SLC16A13,
MAMDC4, STEAP2, CARS2, GGCX, RAB7A, TMEM127, BCL2L1, MAN2B1, CRYM, RP11-747H12.4, WBP2, PRR29, RP1-241P17.4, MMP11, TRMT2A, TMEM144, ITPR3, SDF4, FTL, FTH1P23, TAMALIN, INPP4B, ORAI3, FAM174B, FTLP3,
GJD3, RHBDF1, RPL23AP44, NLRP1, IFI30, STARD5, HDAC9, AGTRAP, AC136352.3, COLGALT1, ENPP5, STARD3, OR2L13, STAT1, TBC1D17, LRPAP1, TNFSF18, ARHGEF5, BATF, RP11-288E14.2, TECPR1, TSNARE1, GLB1L, RRAGD, KCP,
ENTHD1, IFITM9P, ENGASE, PIP4P1, CSTB, SPP1, FTH1P8, IRX2-DT, MRNIP, AF111168.1, RP11-151H2.1, NPC2, MCOLN3, TRPV2, HFE, STAT6, SEC22B, SAMD4B, PIGV, FTH1P4, PNPLA6, DCDC2, TRIM25, SLC7A14, PRELID3A,
PLXDC1, EXD3, RP11-440K22.1, HECTD3, ZFYVE1, ZSWIM8, SLC49A3, SLC38A10, NADSYN1, HSBP1L1, OGFOD2, SCG5, NFASC, CTD-2287O16.1, NLRC5, INF2, RCN1P2, NPC1, STX3, TRANK1, CTD-2320J21.1, CTSB, HEPH, ABHD16B, GALNS,
FOLR3, WASH3P, WASHC2FP, VPS26C, TMEM98, ZBTB7A, MAP3K10, CHI3L2, THAP8, GPR150, SLC27A1, UPP1, ATP6V1H, TNIK, RP11-109G23.1, SLC33A2, TYMP, ARHGEF25, AOX1, OR13G1, FAM231D, CTD-2021A8.3, ALDH3B1, AKT1S1, MOSPD1,
PHACTR1, RAB36, SLC48A1, LRP10, STARD13, IGF2R, SPATA20, ARSD, SNX18P26, TMEM79, PDK2, PIK3R2, WIPI1, ZFYVE27, GRAMD4, TNFSF4, RND3, RAI2, KCNA3, NBPF22P, ANKRD30B, RP11-958N24.1, HLA-H, SHC3, ADCY4

Transcription factor: GLMP (glycosylated lysosomal membrane protein)
